SBK1 (SH3 domain binding kinase 1)
Homo sapiens, KEA3, ARCHS4.coexp library

Content: genes co-expressed with the kinase across public RNA-seq samples

Co-expressed genes (300):
KIF21B NSG1 GPSM1 MROH7 NMNAT2 SCRT2 INA RAB3A SRCIN1 NKAIN1 CCDC13 NSG2 OLFM2 KCNQ2 MEX3A SEMA6C KIF3C CDK5R1 DRAXIN SYT13 ANKRD13B ARHGEF9 GAP43 EVI5L TUBB2B
DISP3 TTBK1 ANO8 GNG3 CDK5R2 LRRN1 GNAO1 SLC35E2B CELF6 RPS15AP38 RIMS3 PGM2L1 ARHGAP33 CCNI TMEM151B ATAT1 REEP2 MAPK8IP1 CTNNA2 FBXL19 LMTK3 GDAP1L1 POU3F3 HCN4 RPRM
APLP1 PALM CTXN1 MAGED4 GNB1 CACNA1H DDAH2 VSTM2L IRX1 STMN2 TMEM178B EFS GNG4 NNAT RBFOX2 ELAVL4 FAM131B FAM168A MSANTD3-TMEFF1 LY6H IGSF3 DPYSL5 B3GAT1 PKIA FNBP1L
CARMIL3 DBN1 KIAA0408 RGS8 TMEM35A NLGN2 NPIPB4 TUBB2A CLIP3 LRRC4B CASTOR3P PHF21B CACNG7 PDE10A CACNG4 MDGA1 DTX4 GPC2 MEX3B RIMS4 TSPAN18 NR2F1 TNPO2 KIF1B ZBTB12
DPYSL4 PIANP MPP2 COL26A1 SCN3B AFDN SYT5 ARK2C PTMS HLA-F MTCL2 NREP CAMK2N2 PTOV1 SCAMP5 SSBP3 SCRT1 DNAJB5 PCBP4 HLA-V CELF4 CTNND2 MTCL3 ATP9A CNTFR
SRRM4 ATCAY TMEFF1 LHFPL4 C2CD4C ADCY1 IL17RD IGLON5 MN1 WNK2 LMX1B CRMP1 GPRIN1 MARK4 ST8SIA2 SAMD14 CRACD VANGL2 ZNF608 SEZ6L2 MAPT NRXN2 UCHL1 RALGPS1 ELAVL3
DCLK2 EBF3 CELF3 GPR173 ARL10 FAM171A2 STMN4 PEG10 RAB6B FAM219A ENO2 ADD2 NUMBL TTC3 ZNF618 DCLK1 TUBA1A FBN3 CAMSAP1 GOLGA6L22 NCAM1 BORCS8 BRSK1 DCHS1 RERE
AFF2 AGAP1 ATP1A3 TLX3 CADM3 ADGRL1 RGMA MEGF8 LSM14B GPR153 PPFIA3 LHX1 PKNOX2 CSNK1E MYT1 TMEM121B CECR2 VPS37D ZIC1 POU3F2 IGSF9 ARVCF MAP1B APBA1 CDH4
KIF5C TCAF1 MIDN PCDHGB6 HS6ST1 NYAP1 ARHGAP35 CTIF PIP4K2B DYNLL2 TUBB3 MEX3D MVB12B CACNB3 SYT3 STMN3 PCSK4 ZNF428 BRSK2 DPYSL3 SLC8A2 GNG2 JPH4 DIRAS1 ADAMTS7
ELAVL2 SEPTIN3 AUTS2 SYNGAP1 PRRC2B APBA2 TFAP2B TLCD3B KIF1A TRIM67 NOVA2 MARCKSL1 SMARCA4 SREBF2 RND2 GOLGA6L7 CNIH2 PACS2 POU2AF1 RUFY3 SOX12 DLG4 SOBP SPTBN2 APC2
L1CAM SRRM3 NOVA1 STOX2 MAGED4B RCOR2 CELF5 GDI1 PRRT2 GPM6A LHX2 GTF2IP1 GRIK5 CADM4 PDZD4 NDN LINGO1 MATCAP1 GRIN2D PRR36 SALL2 ZSCAN18 PBX3 B4GALNT4 CHRNA4
ZNF423 PODXL2 DUSP8 MAP6 MAP2 ZFHX2 SV2A ISLR2 PBX1 PCGF2 MGAT3 DTX3 NACAD PLPPR3 BASP1 CELSR3 PTPRS CBX1 XKR7 MEIS3 NDRG4 GABRA3 EPHB2 LLGL1 CCDC184
